microRNA set: TFIID-class transcription factor complex binding (GO:0001094)
Species: Mus musculus
Database: miEAA, GO Annotations indirect mature

microRNAs (18):
mmu-miR-5125 mmu-miR-302d-3p mmu-miR-124-3p mmu-miR-375-3p mmu-miR-294-3p mmu-miR-3113-5p mmu-miR-3474 mmu-miR-1981-5p mmu-miR-295-3p mmu-miR-105 mmu-miR-5127 mmu-miR-291a-3p mmu-miR-138-5p mmu-miR-302b-3p mmu-miR-1971 mmu-miR-3110-5p mmu-miR-150-5p mmu-miR-302a-3p
